double-stranded RNA adenosine deaminase activity
Danio rerio, Gene Ontology annotations

Catalysis of the reaction: adenosine + H2O = inosine + NH4+, in a double-stranded RNA molecule.

Identifier: GO:0003726
Parent terms: is a deaminase activity
Aspect: molecular function
Evidence codes: IBA biological aspect of ancestor; IEA electronic annotation; ISS sequence or structural similarity

Genes annotated directly (4):
- adarb1a (adenosine deaminase RNA specific B1a): enables, IBA; ISS PMID:12459255
- adad2 (adenosine deaminase domain containing 2): enables, IBA
- adar (adenosine deaminase RNA specific): enables, IEA; IBA
- adarb2 (adenosine deaminase RNA specific B2 (inactive)): enables, IBA
